Organism: Homo sapiens
Source: DISEASES (Jensen lab), knowledge channel; confidence from 1 to 5

Genes annotated directly: confidence 5, MedlinePlus (4):
CPLX1 MSX1 NSD2 LETM1

Term: ICD10:Q933
